Organism: Sus scrofa
Source: miEAA, miRBase Cluster precursor

microRNAs (2):
- ssc-mir-196a-2
- ssc-mir-615

microRNA set: chr5 19654956 19690746
